Therapeutic Target Database, clinical trial target

Drugs by highest clinical status
Phase 1/2: AT-GTX-501

Synonyms: Protein CLN6
Gene: CLN6
Target: Ceroid-lipofuscinosis neuronal protein 6 (CLN6)
